microRNA: hsa-miR-487a-5p
Species: Homo sapiens
Database: DIANA-TarBase v9

Targets supported by HITS-CLIP (188):
MTHFD1, PAXBP1, PALS1, PRUNE2, RAB14, CNKSR2, KBTBD11-OT1, CMPK1, PPP2R3C, SLC25A28, OSBPL6, SLC12A5, ENSG00000285708, SCAI, RBBP7, ATF7IP, MB21D2, TMEM131, RBFOX2, KPNB1, TET2, SCARB2, SETD2, PAFAH1B2, NIPAL3,
AQR, MAPKAP1, ITPR1, ZNF292, LRRFIP2, NEDD4L, ACIN1, GINM1, PTEN, TM9SF3, ENSG00000260342, GABBR2, MAPK1, CDV3, RSF1, PAF1, ENSG00000285238, PIK3R1, IKZF2, CAPRIN1, EAPP, FAT3, ZBED6, ATP6AP1, KAT8,
HDGFL3, EPN1, RPRD2, KALRN, AP5M1, PLPPR4, SLC7A14, SCAF8, AKAP6, LPGAT1, PSMB3, MAML3, SPG11, FOXP1, GGNBP2, RIMS2, DNAJB14, TNFRSF1B, HIF1A, XRCC5, DPYSL3, CEP170, TTC17, EFNA5, ENPP4,
ERAP1, PPP1CC, DST, SHOC2, ANK2, GOLGA4, NCOA1, IPO8, CNR1, ATP8A2, MATR3, LRP1, DUSP26, CTR9, TRAPPC11, MAN1A2, EPB41L3, GFRA1, USP33, PRPF4, KIF21A, ZFAND3, ZFY, KLF10, SORL1,
NECTIN1, AMD1, TIGD1, FAT4, MFN1, AGAP1, COG5, TMEM132B, PAFAH1B1, RAB6B, TSC1, TRIM9, ANKRD27, ZNF644, PCCA, CADPS2, NDFIP1, RPS15A, ARF6, TCF12, DOCK9, ACLY, PRPF8, MKKS, LASP1,
DCP1B, MBNL1, SLC6A11, MGA, CTSA, C3, TRRAP, NF1, ITGAV, ENSG00000271741, HSP90AB1, NRDC, RAN, TASP1, FAIM2, LONP2, ARAP2, SP1, DPH1, DENND1B, ARID5B, STX16, TNS1, ELMOD1, RTF1,
STAT4, UBE2K, SYT11, MYO9A, GRIN1, HIPK2, TENM2, UBN2, SIRAL2, SNRNP48, OPA1, STX16-NPEPL1, CLN8, CAMTA1, VCAN, RHOQ, RNF11, WASL, NOL4, MAPK8, ERMP1, CHD2, DDX39A, DSEL, CPD,
CHD4, EZR, TRIM8, FMC1-LUC7L2, LMBRD2, SLC35B4, ARID1A, LUC7L2, DYNC1H1, ZMYM6, MAP2, NFYB, ENSG00000285218
